Organism: Homo sapiens
Source: miEAA, miRWalk GO mature

microRNAs (11):
hsa-miR-1-3p, hsa-miR-146a-5p, hsa-miR-155-5p, hsa-miR-15b-5p, hsa-miR-16-5p, hsa-miR-186-5p, hsa-miR-21-5p, hsa-miR-27a-3p, hsa-miR-30a-5p, hsa-miR-7-5p, hsa-miR-92a-3p

microRNA set: GO0060340 positive regulation of type i interferon mediated signaling pathway
